Organism: Homo sapiens
Source: Enrichr library IDG Drug Targets 2022
Set type: protein targets of a drug or compound
Resource: https://drugcentral.org/

Genes (17):
GABRG3, GABRA2, GABRA6, GABRG1, GABRB1, GABRA5, GABRQ, GABRB2, GABRP, GABRB3, GABRG2, GABRA4, GABRA3, GABRD, GABRA1, GABRE, KCNC4

Gene set: Thiopental
